# spermidine metabolic process (GO:0008216)

Organism: Homo sapiens
Source: miEAA, GO Annotations indirect mature

microRNAs (1):
- hsa-miR-186-5p
